Gene group: Integrin alpha subunits (ITGA)
Species: Homo sapiens
Database: HGNC gene groups
Identifier: HGNC group 1160
Parent terms: subgroup of Integrins (ITG)

Members (18):
- ITGA1 (integrin subunit alpha 1)
- ITGA10 (integrin subunit alpha 10)
- ITGA11 (integrin subunit alpha 11)
- ITGA2 (integrin subunit alpha 2)
- ITGA2B (integrin subunit alpha 2b)
- ITGA3 (integrin subunit alpha 3)
- ITGA4 (integrin subunit alpha 4)
- ITGA5 (integrin subunit alpha 5)
- ITGA6 (integrin subunit alpha 6)
- ITGA7 (integrin subunit alpha 7)
- ITGA8 (integrin subunit alpha 8)
- ITGA9 (integrin subunit alpha 9)
- ITGAD (integrin subunit alpha D)
- ITGAE (integrin subunit alpha E)
- ITGAL (integrin subunit alpha L)
- ITGAM (integrin subunit alpha M)
- ITGAV (integrin subunit alpha V)
- ITGAX (integrin subunit alpha X)
